positive regulation of myeloid progenitor cell differentiation
Danio rerio, Gene Ontology annotations

Any process that activates or increases the frequency, rate or extent of myeloid progenitor cell differentiation.

Identifier: GO:1905455
Synonyms: up regulation of myeloid progenitor cell differentiation; up-regulation of myeloid progenitor cell differentiation; upregulation of myeloid progenitor cell differentiation
Parent terms: is a positive regulation of hematopoietic progenitor cell differentiation; is a regulation of myeloid progenitor cell differentiation
Regulates: positively regulates myeloid progenitor cell differentiation
Aspect: biological process
Evidence codes: IMP mutant phenotype

Genes annotated directly (1):
- bloc1s2 (biogenesis of lysosomal organelles complex 1 subunit 2): acts upstream of or within, IMP PMID:27719760
